microRNA set: heme transport (GO:0015886)
Species: Homo sapiens
Database: miEAA, GO Annotations indirect mature

microRNAs (133):
- hsa-miR-1-3p
- hsa-miR-10a-5p
- hsa-miR-10b-5p
- hsa-miR-1183
- hsa-miR-1245b-3p
- hsa-miR-125a-3p
- hsa-miR-1262
- hsa-miR-142-3p
- hsa-miR-1468-3p
- hsa-miR-147a
- hsa-miR-192-5p
- hsa-miR-193b-5p
- hsa-miR-1973
- hsa-miR-19a-3p
- hsa-miR-19b-3p
- hsa-miR-203b-3p
- hsa-miR-215-5p
- hsa-miR-217-5p
- hsa-miR-223-5p
- hsa-miR-23a-3p
- hsa-miR-26b-5p
- hsa-miR-297
- hsa-miR-302c-5p
- hsa-miR-3121-5p
- hsa-miR-3136-5p
- hsa-miR-3137
- hsa-miR-3143
- hsa-miR-3152-3p
- hsa-miR-3157-5p
- hsa-miR-3170
- hsa-miR-3175
- hsa-miR-3179
- hsa-miR-3190-5p
- hsa-miR-3202
- hsa-miR-339-5p
- hsa-miR-3606-3p
- hsa-miR-3613-5p
- hsa-miR-3651
- hsa-miR-3663-5p
- hsa-miR-3672
- hsa-miR-378a-5p
- hsa-miR-3924
- hsa-miR-3926
- hsa-miR-3934-5p
- hsa-miR-411-5p
- hsa-miR-423-5p
- hsa-miR-4265
- hsa-miR-4269
- hsa-miR-4296
- hsa-miR-4297
- hsa-miR-4322
- hsa-miR-4421
- hsa-miR-4439
- hsa-miR-4470
- hsa-miR-4485-5p
- hsa-miR-4514
- hsa-miR-4524a-3p
- hsa-miR-4635
- hsa-miR-4666b
- hsa-miR-4680-5p
- hsa-miR-4684-5p
- hsa-miR-4692
- hsa-miR-4698
- hsa-miR-4701-3p
- hsa-miR-4716-3p
- hsa-miR-4723-5p
- hsa-miR-4742-5p
- hsa-miR-4747-5p
- hsa-miR-4766-5p
- hsa-miR-4781-3p
- hsa-miR-4786-5p
- hsa-miR-4803
- hsa-miR-5002-3p
- hsa-miR-513a-3p
- hsa-miR-513c-3p
- hsa-miR-5196-5p
- hsa-miR-548aj-5p
- hsa-miR-548as-3p
- hsa-miR-548av-5p
- hsa-miR-548aw
- hsa-miR-548f-5p
- hsa-miR-548g-5p
- hsa-miR-548k
- hsa-miR-548n
- hsa-miR-548s
- hsa-miR-548x-5p
- hsa-miR-5581-5p
- hsa-miR-567
- hsa-miR-5698
- hsa-miR-5699-3p
- hsa-miR-574-5p
- hsa-miR-593-3p
- hsa-miR-6131
- hsa-miR-627-5p
- hsa-miR-640
- hsa-miR-6715b-5p
- hsa-miR-6732-3p
- hsa-miR-6736-5p
- hsa-miR-6748-5p
- hsa-miR-6759-5p
- hsa-miR-6790-3p
- hsa-miR-6793-5p
- hsa-miR-6794-5p
- hsa-miR-6796-5p
- hsa-miR-6807-3p
- hsa-miR-6818-3p
- hsa-miR-6818-5p
- hsa-miR-6819-3p
- hsa-miR-6821-3p
- hsa-miR-6832-5p
- hsa-miR-6849-3p
- hsa-miR-6855-5p
- hsa-miR-6864-3p
- hsa-miR-6867-5p
- hsa-miR-6869-5p
- hsa-miR-6870-5p
- hsa-miR-6877-3p
- hsa-miR-6880-3p
- hsa-miR-6890-5p
- hsa-miR-6895-3p
- hsa-miR-7111-5p
- hsa-miR-7113-5p
- hsa-miR-7158-3p
- hsa-miR-764
- hsa-miR-8054
- hsa-miR-8055
- hsa-miR-8081
- hsa-miR-877-3p
- hsa-miR-888-5p
- hsa-miR-924
- hsa-miR-937-5p
- hsa-miR-942-3p
- hsa-miR-943
